Compound: chlordane
Species: Homo sapiens
Database: DSigDB
Evidence: ChEMBL activity

Targets (2):
- CYP3A4 (cytochrome P450 family 3 subfamily A member 4): Potency 15848.9 nM
- TSHR (thyroid stimulating hormone receptor): Potency 39810.7 nM
